microRNA set: Srf
Species: Rattus norvegicus
Database: miEAA, miRTarBase mature

microRNAs (1):
rno-miR-133a-5p
